# amino acid metabolic process

Organism: Caenorhabditis elegans
Source: Gene Ontology annotations
Aspect: biological process
Evidence codes: IBA biological aspect of ancestor; IEA electronic annotation; IMP mutant phenotype

The chemical reactions and pathways involving amino acids, carboxylic acids containing one or more amino groups.

Genes annotated directly (2):
- mmcm-1 (putative methylmalonyl-CoA mutase, mitochondrial): involved in, IMP PMID:16843692
- T04F3.1 (Aminotransferase class I/classII large domain-containing protein): involved in, IBA

Genes annotated directly: involved in, IEA (19):
bas-1, basl-1, C06A6.4, C10C5.3, C10C5.4, C10C5.5, C27A7.5, gdh-1, got-1.2, got-2.1, got-2.2, hdl-1, hdl-2, mthf-1, pyr-1, R102.4, serr-1, tatn-1, tdc-1

Further genes annotated to more specific terms (153):
Y53G8B.1, nars-1, cysl-1, alh-13, pah-1, prx-10, alh-7, gln-6, T01D1.4, gfat-2, B0250.5, fars-3, ears-1, gcsh-1, ddo-1, asns-2, iars-2, daao-1, afmd-1, glna-2, yars-2, haly-1, sars-1, alh-8, B0228.7,
dars-1, uroc-1, F42F12.4, F13B12.4, W09D6.1, Y66D12A.7, agxt-1, gcsh-2, Y71G12B.10, hars-1, gldc-1, Y48E1C.2, cbl-1, aars-2, yars-1, ZC373.5, T25B9.1, W07E11.1, oatr-1, gln-1, C39B5.6, rars-2, cth-2, acdh-6, gst-42,
gcst-1, fars-1, mars-1, pycr-1, ahcy-1, cysl-2, hach-1, T09B4.8, bcat-1, lars-2, haao-1, nhr-114, upb-1, Y54E10A.6, dars-2, pycr-4, hgo-1, F26H9.5, Y51H7C.9, srdh-1, gst-43, M04B2.4, cdo-1, kars-1, mars-2,
C31H2.4, kynu-1, tars-1, ppat-1, pars-2, F58H1.3, ivd-1, Y43C5B.3, mccc-2, cpin-1, pars-1, gln-5, T25D3.3, Y62E10A.13, seld-1, bckd-1B, mel-32, prdh-1, Y41D4A.6, dpyd-1, Y44A6D.5, asns-1, amdh-1, rars-1, gars-1,
qns-1, mccc-1, cyts-1, gta-1, cysl-4, glna-3, C15B12.1, hpd-1, glna-1, glp-4, nars-2, aass-1, argn-1, mtrr-1, kmo-1, bckd-1A, iars-1, cbs-2, C01G10.9, metr-1, cat-2, C15B12.8, cars-1, ctps-1, vars-1,
gfat-1, ears-2, fars-2, fah-1, gln-2, K07E1.1, cbs-1, F13G3.7, alh-6, F54D5.7, lars-1, F59A7.7, K03B4.1, sars-2, F08F3.4, T13G4.4, gln-3, wars-1, nrps-1, cth-1, qars-1, ddo-2, tdo-2, aars-1, ddo-3,
cysl-3, C32F10.8, afmd-2

Identifier: GO:0006520
Synonyms: cellular amino acid metabolic process; cellular amino acid metabolism
Parent terms: is a primary metabolic process
Child terms with annotated genes: arginine metabolic process (2); aspartate metabolic process (4); glutamate metabolic process (4); amino acid biosynthetic process (40); amino acid catabolic process (65); aromatic amino acid metabolic process (21); branched-chain amino acid metabolic process (14); carnosine metabolic process (1); amino acid activation (42); proteinogenic amino acid metabolic process (106); non-proteinogenic amino acid metabolic process (22)
